Organism: Mus musculus
Source: MSigDB 2026.2.Mm, Mammalian Phenotype Ontology

Members (17):
- Ccdc92 (coiled-coil domain containing 92)
- Mfrp (membrane frizzled-related protein)
- Acsl6 (acyl-CoA synthetase long-chain family member 6)
- Sar1b (secretion associated Ras related GTPase 1B)
- C2cd5 (C2 calcium-dependent domain containing 5)
- Hsd17b13 (hydroxysteroid (17-beta) dehydrogenase 13)
- Acot12 (acyl-CoA thioesterase 12)
- Plpp6 (phospholipid phosphatase 6)
- Cyth3 (cytohesin 3)
- Plaat1 (phospholipase A and acyltransferase 1)
- Selenov (selenoprotein V)
- Gm16364 (predicted gene 16364)
- Abhd15 (abhydrolase domain containing 15)
- Ilrun (inflammation and lipid regulator with UBA-like and NBR1-like domains)
- Gpr61 (G protein-coupled receptor 61)
- Akr1b8 (aldo-keto reductase family 1, member B8)
- Tecr (trans-2,3-enoyl-CoA reductase)

Gene set: MP_ABNORMAL_LIPOGENESIS
any anomaly in the chemical reactions and pathways resulting in the formation of lipids
Exact source: MP:0020866
